Organism: Xenopus laevis
Source: Gene Ontology annotations
Aspect: molecular function
Evidence codes: IEA electronic annotation

Genes annotated directly (3):
- fnta.S: enables, IEA
- fntb.L: enables, IEA
- fntb.S: enables, IEA

GO term: protein farnesyltransferase activity
Catalysis of the reaction: L-cysteinyl-[protein] + (2E,6E)-farnesyl diphosphate = S-(2E,6E)-farnesyl-L-cysteinyl-[protein] + diphosphate.
Identifier: GO:0004660
Synonyms: protein-cysteine farnesyltransferase activity
Parent terms: is a protein prenyltransferase activity
